InterPro Predicted Protein Domain Annotations
Organism: Homo sapiens
Source: Harmonizome
Protein domains predicted for gene products based on sequence similarity to known domain signatures

## Estrogen receptor beta, N-terminal
Genes: ESR2

## Methylated-DNA-[protein]-cysteine S-methyltransferase, DNA binding
Genes: MGMT

## NDT80 DNA-binding domain
Genes: MYRF

## Ribosomal protein S12e
Genes: RPS12

## GHMP kinase, ATP-binding, conserved site
Genes: GALK1, GALK2, MVK

## Actin-related protein 2/3 complex subunit 1B
Genes: ARPC1B

## 2-oxo-4-hydroxy-4-carboxy-5-ureidoimidazoline decarboxylase, type 1
Genes: URAD

## Peptidase M41, FtsH extracellular
Genes: AFG3L2, SPG7

## Anaphase-promoting complex subunit 4
Genes: ANAPC4

## DNA-directed RNA polymerase, subunit N/Rpb10
Genes: POLR2L

## Transcription elongation factor, TFIIS
Genes: TCEA1, TCEA2, TCEA3

## Beclin-1, BH3 domain
Genes: BECN1

## E3 ubiquitin ligase, BRE1
Genes: CCDC40

## 4Fe-4S binding domain
Genes: ABCE1, NDUFS8

## Coatomer, gamma subunit, appendage, Ig-like subdomain
Genes: COPG1, COPG2

## 5-Hydroxytryptamine 2C receptor
Genes: HTR2C

## DNA repair protein Mre11
Genes: MRE11

## Ribosomal RNA adenine methyltransferase KsgA/Erm
Genes: DIMT1, TFB1M, TFB2M

## Enkurin domain-containing protein 1
Genes: ENKD1

## HAUS augmin-like complex subunit 1
Genes: HAUS1

## Armadillo repeat protein deleted in velo-cardio-facial syndrome
Genes: ARVCF

## Heat shock protein DnaJ, cysteine-rich domain
Genes: DNAJA1, DNAJA2, DNAJA3, DNAJA4, GRXCR2

## ATP synthase subunit s, mitochondrial
Genes: DMAC2L

## Tandem-repeating region of mucin, epiglycanin-like
Genes: MUC21

## Ribosomal protein L15e core domain
Genes: RPL15

## SWI/SNF complex subunit BAF60B
Genes: SMARCD2

## Trichoplein keratin filament-binding protein
Genes: TCHP

## COG complex component, COG2
Genes: COG2

## Ribosomal protein S27/S33, mitochondrial
Genes: MRPS33

## Baculoviral IAP repeat-containing protein 6
Genes: BIRC6

